Organism: Danio rerio
Source: FishEnrichr library GO Biological Process 2018
Set type: genes annotated to a Gene Ontology biological process

Genes (9):
cdh2 fgf8a hand2 hoxb5b ptch1 ptch2 sema3d shha smo

Gene list: cardioblast differentiation (GO:0010002)
